Organism: Mus musculus
Source: MSigDB 2026.2.Mm, GO biological process

Members (105):
Rbp4, Cyp26c1, Ces2a, Gusb, Cyp2c68, Akr1b10, Cyp1b1, Rpe65, Adh6a, Cyp2c65, Cel, Ces1a, Cyp2c54, Rdh8, Cyp2w1, Adh6b, Dgat2, Ldlr, Crabp2, Dhrs9, Cyp2c40, Rbp2, Rdh12, Rdh13, Rdh11,
Rdh16f2, Cyp1a1, Cyp2c55, Ces2g, Rdh9, Bco1, Cyp3a11, Sdr16c5, Lipe, Fabp1, Adh7, Crh, Akr1b7, Cyp26a1, Sdr9c7, Akr1b1, Aox1, Aldh1a1, Cyp2c67, Cyp1a2, Bco2, Lipa, Prmt3, Rdh14, Awat2,
Dhrs2, Retsat, Cyp2c69, Clps, Akr1b8, Dhrs7l, Rbp1, Pnlip, Lpl, Rdh1, Lcn5, Ces1d, Dhrs4, Ces2c, Aldh1a7, Aldh1a2, Adh5, Ces1b, Ttr, Lrat, Dhrs7, Cyp2c66, Ces1g, Abca4, Adh1,
Dgat1, Plb1, Cyp3a44, Rgr, Ces1f, Cyp2s1, Cyp3a16, Ces1c, Ces1h, Scp2, Ces2e, Adh4, Hsd17b6, Rarres2, Cyp26b1, Aldh3a2, Aldh8a1, Ces1e, Aldh1a3, Rdh16, Rdh5, Rdh19, Dhrs3, Rdh7, Pecr,
Cyp3a41a, Rdh10, Ces2h, Pnpla2, Isx

Set: GOBP_DITERPENOID_METABOLIC_PROCESS
diterpenoid metabolic process
Exact source: GO:0016101
